# SARACATINIB

Organism: Homo sapiens
Source: Probes & Drugs

Targets (53):
- ABL1 (ABL proto-oncogene 1, non-receptor tyrosine kinase): inhibitor, modulator; biochemical pActivity 7.52; drug target
- ABL2 (ABL proto-oncogene 2, non-receptor tyrosine kinase): biochemical pActivity 7.04
- ACVR1 (activin A receptor type 1): biochemical pActivity 8.4
- ACVR1B (activin A receptor type 1B): biochemical pActivity 6.85
- ACVR2B (activin A receptor type 2B): biochemical pActivity 5.41
- BCR (BCR activator of RhoGEF and GTPase): biochemical pActivity 7.8
- BMPR1A (bone morphogenetic protein receptor type 1A): biochemical pActivity 7.22
- BMPR1B (bone morphogenetic protein receptor type 1B): biochemical pActivity 7.54
- BTK (Bruton tyrosine kinase): biochemical pActivity 4.99
- CDK2 (cyclin dependent kinase 2): biochemical pActivity 5.0
- COQ8A (coenzyme Q8A): biochemical pActivity 6.56
- CSK (C-terminal Src kinase): biochemical pActivity 6.08
- DDR1 (discoidin domain receptor tyrosine kinase 1): biochemical pActivity 5.36
- DDR2 (discoidin domain receptor tyrosine kinase 2): biochemical pActivity 4.37
- EGFR (epidermal growth factor receptor): biochemical pActivity 5.59; cellular pActivity 7.18
- EPHA1 (EPH receptor A1): biochemical pActivity 8.0
- EPHA2 (EPH receptor A2): biochemical pActivity 6.14
- EPHA4 (EPH receptor A4): biochemical pActivity 6.04
- EPHA5 (EPH receptor A5): biochemical pActivity 5.62
- EPHB2 (EPH receptor B2): biochemical pActivity 5.03
- EPHB4 (EPH receptor B4): biochemical pActivity 5.41
- EPHB6 (EPH receptor B6): biochemical pActivity 5.44
- FGR (FGR proto-oncogene, Src family tyrosine kinase): biochemical pActivity 6.02
- FLT3 (fms related receptor tyrosine kinase 3): biochemical pActivity 6.85
- FRK (fyn related Src family tyrosine kinase): biochemical pActivity 5.63
- FYN (FYN proto-oncogene, Src family tyrosine kinase): biochemical pActivity 7.01
- GAK (cyclin G associated kinase): biochemical pActivity 6.97
- HCK (HCK proto-oncogene, Src family tyrosine kinase): biochemical pActivity 7.0
- KDR (kinase insert domain receptor): biochemical pActivity 4.68
- KIT (KIT proto-oncogene, receptor tyrosine kinase): biochemical pActivity 6.7
- LCK (LCK proto-oncogene, Src family tyrosine kinase): inhibitor; biochemical pActivity 8.4
- LYN (LYN proto-oncogene, Src family tyrosine kinase): biochemical pActivity 6.95
- MAP2K1 (mitogen-activated protein kinase kinase 1): biochemical pActivity 4.85
- MAP2K2 (mitogen-activated protein kinase kinase 2): biochemical pActivity 4.85
- MAP3K20 (mitogen-activated protein kinase kinase kinase 20): biochemical pActivity 5.53
- MAP4K4 (mitogen-activated protein kinase kinase kinase kinase 4): biochemical pActivity 5.95
- MAP4K5 (mitogen-activated protein kinase kinase kinase kinase 5): biochemical pActivity 4.57
- PDGFRA (platelet derived growth factor receptor alpha): biochemical pActivity 5.0
- PDGFRB (platelet derived growth factor receptor beta): biochemical pActivity 6.2
- PKMYT1 (protein kinase, membrane associated tyrosine/threonine 1): biochemical pActivity 5.28; cellular pActivity 6.89
- PTK6 (protein tyrosine kinase 6): biochemical pActivity 6.25
- RET (ret proto-oncogene): biochemical pActivity 6.75
- RIPK2 (receptor interacting serine/threonine kinase 2): biochemical pActivity 8.7
- RIPK3 (receptor interacting serine/threonine kinase 3): biochemical pActivity 5.75
- SIK2 (salt inducible kinase 2): biochemical pActivity 5.85
- SIK3 (SIK family kinase 3): biochemical pActivity 5.31
- SLK (STE20 like kinase): biochemical pActivity 4.5
- SRC (SRC proto-oncogene, non-receptor tyrosine kinase): inhibitor, modulator; biochemical pActivity 8.57; cellular pActivity 7.85
- STK10 (serine/threonine kinase 10): biochemical pActivity 4.93
- TGFBR1 (transforming growth factor beta receptor 1): biochemical pActivity 6.71
- TNIK (TRAF2 and NCK interacting kinase): biochemical pActivity 5.86
- TNK2 (tyrosine kinase non receptor 2): biochemical pActivity 5.33
- YES1 (YES proto-oncogene 1, Src family tyrosine kinase): inhibitor; biochemical pActivity 8.4
